Organism: Homo sapiens
Source: Enrichr library Metabolomics Workbench Metabolites 2022
Set type: enzymes and proteins linked to a metabolite
Resource: https://www.metabolomicsworkbench.org/

Genes (17):
UGT1A10, UGT1A3, UGT1A4, UGT1A5, UGT1A6, UGT1A7, UGT1A8, UGT1A9, UGT2A1, UGT2A2, UGT2B10, UGT2B11, UGT2B15, UGT2B17, UGT2B28, UGT2B4, UGT2B7

Gene set: Morphine-6-glucuronide
